Organism: Homo sapiens
Source: Enrichr library Rare Diseases AutoRIF ARCHS4 Predictions
Set type: genes associated with a disease
Resource: https://amp.pharm.mssm.edu/geneshot/

Genes (200):
U2AF2, HAO1, EPHX1, ABCB4, C3, MGRN1, WDTC1, C4B, TMEM259, LRP5, SLC2A2, NCOR2, DPYS, SERPINC1, ACSM5, SMG5, UPF1, AOX1, TMEM63B, NAGLU, PROC, SNRNP70, NOP9, NUCB1, TPCN1,
PRR12, MLLT1, ITIH1, H6PD, INPPL1, SRCAP, BAG6, HPN, HIRA, SLC38A3, CYP2C8, HAO2, SBNO2, TAOK2, OGFR, SLC22A7, RP11-958N24.1, ATRN, PPP6R1, ACADVL, FBRS, INHBC, ADH6, RAB35, DCAF15,
CHMP4B, PRKACA, CYP2D6, C3P1, CARM1, UGT1A4, SAA4, INTS1, ANAPC2, RP4-608O15.3, SLC38A10, MBL2, ARG1, ZMIZ2, TMEM127, FURIN, PRODH2, F9, CYP2C9, C6, SYMPK, ZSWIM8, RUSF1, MINK1, AFM,
CDC42BPB, PLEKHM2, CYP2E1, CIC, CLUH, APOA5, MAPKAPK2, RALGDS, PRRC2A, APOC4-APOC2, GJB1, SRRM2, KNG1, HSD17B6, SERPINF2, ARHGEF10L, CERS2, SLC4A2, SLC12A4, PHRF1, CSNK1G2, ISY1-RAB43, AMBP, KHNYN, INF2,
SLCO1B1, SBF1, AP3D1, PCNX3, TFE3, TMT1A, PTPN23, PPP1R12C, HPR, CLCN7, DVL3, CFHR2, SERPINA4, SDF4, MST1, BTBD2, ZDHHC5, SPSB1, HPX, ULK1, MED25, AGXT, FTCD, SLC66A2, LAMP1,
F11, ERF, MAT1A, PPP6R2, CFB, REXO1, POR, RP5-966M1.6, SEPTIN9, ORMDL3, HTT, DNM2, RAPGEF1, CPSF7, ANGPTL3, C8B, C8A, AGPAT3, C4A, CPB2, SKI, TMPRSS6, KDM5C, SREBF2, NFE2L1,
ACIN1, APH1A, PON1, ORM1, F2, LENG8, ADH1A, USF2, ALDH4A1, RRBP1, ANKRD52, SUPT6H, MAFK, VTN, ATXN2L, PBX2, CYP4A11, ORM2, ATN1, ARHGEF11, CLPTM1, GRINA, RXRA, PC, DOT1L,
ZNF865, GAK, UGT2B7, C4BPA, CD81, USP19, CTDSP1, F7, PLXNB2, KMT2B, SLC22A1, GYS2, ZC3H7B, ASGR2, FOXO4, ITIH4, SCAF1, MOGS, GAA, SLC25A47, PAH, SEC16A, PLG, ATXN7L3, UROC1

Set: Pituitary hormone deficiency combined 3
